GO term: zinc ion import into synaptic vesicle
Species: Macaca mulatta
Database: Gene Ontology annotations
Description: The directed movement of Zn2+ ions from the cytoplasm into the lumen of a cytoplasmic vesicle.
Identifier: GO:0099180
Synonyms: zinc import into synaptic vesicle; Zn2+ import into synaptic vesicle
Parent terms: is a zinc ion import into organelle
Aspect: biological process
Evidence codes: IEA electronic annotation

Genes annotated directly (1):
- SLC30A3 (solute carrier family 30 member 3): involved in, IEA
